# Pravastatin

Organism: Homo sapiens
Source: Enrichr library MAGMA Drugs and Diseases
Set type: genes mapped to variants associated with a trait
Resource: https://github.com/nybell/drugsets/tree/main/DATA/GENESETS

Genes (35):
ABCA1, ABCB1, ABCB11, ABCC2, ABCG2, ACE, ADAMTS1, APOB, APOE, BAX, CETP, CYP3A4, HLA-DRB1, HMGCR, HTR3B, HTR7, IL1B, IL2, KIF6, LDLR, LIPC, LPL, MMP2, MMP3, MTHFR,
MTTP, NOS1, NPC1L1, RHOA, SLC22A6, SLC22A8, SLCO1B1, SLCO1B3, SLCO2B1, TLR4
